transcobalamin II deficiency
Mus musculus, Alliance of Genome Resources disease annotations

A vitamin B12 deficiency that is characterized by a lack of vitamin B12 intestinal absorption resulting from a deficiency in the B12 transport protein TCII.

Identifier: DOID:0050818
Synonyms: TC II deficiency; TCN2 deficiency
Parent terms: is a vitamin B12 deficiency
Evidence codes: IEA electronic annotation

Associated genes (1):
- Tcn2 (transcobalamin 2): implicated via orthology, IEA based on TCN2 (Hsa)
